Organism: Caenorhabditis elegans
Source: WormEnrichr library GO Biological Process AutoRIF
Set type: genes linked to the term through PubMed papers that mention both

Genes (64):
age-1, arrd-17, cdc-25.1, cdc-25.2, cdf-1, cdf-2, cdk-1, clh-3, cnb-1, cya-1, cya-2, cyb-1, cyk-1, cyk-4, daf-14, daf-16, daf-2, daf-7, daf-8, dlk-1, dnj-11, egl-1, fem-1, fem-2, fem-3,
fog-3, gsp-1, gsp-2, igdb-2, kgb-1, let-502, lig-4, lin-23, lin-35, mbk-2, mel-11, mlc-4, nhx-2, nmy-2, pbo-1, pbo-4, pgl-1, ppfr-1, ppfr-4, pph-4.1, pph-5, scpl-1, sds-22, ser-5, ssup-72,
sur-6, sur-7, sydn-1, szy-2, tax-6, tra-1, tra-2, ttn-1, unc-22, unc-44, vhp-1, wee-1.3, zen-4, zyg-1

Set: regulation of phosphoprotein phosphatase activity (GO:0043666)
